# arrhythmogenic right ventricular cardiomyopathy

Organism: Homo sapiens
Source: Harmonizome dataset DISEASES Text-mining Gene-Disease Association Evidence Scores
Set type: disease
Association: gene-disease associations from automated text-mining of biomedical literature
Measurement: association by text-mining

An intrinsic cardiomyopathy that is characterized by hypokinetic areas involving the free wall of the right ventricle, with fibrofatty replacement of the right ventricular myocardium, with associated arrhythmias originating in the right ventricle. (Human Disease Ontology, DOID_0050431)

Genes (58):
PKP2, DSG2, JUP, DSP, DSC2, RYR2, ISM2, HACD1, ANGEL1, IRF2BPL, DSC3, RYR1, GZMM, ISM1, RBM20, IRF6, MYOZ2, SSNA1, CELF2, ZSCAN1, TGFB3, MRGPRE, MZF1, RYR3, SGCA,
TPM1, ACE, PCYT1A, SCN5A, POMT2, CCNE2, TMPRSS15, TNNT2, DMD, CACNA1S, HMOX2, TFAP2A, PTPN12, RPSA, PTPRD, HTRA2, FKBP1A, IGLV2-14, NID1, SRF, INA, LEF1, TP63, PTPN11, TES,
EPX, PLN, MUC4, TTN, DNTT, APOC3, FBN1, MYOG
